Organism: Xenopus tropicalis
Source: Gene Ontology annotations
Aspect: biological process
Evidence codes: IEA electronic annotation; ISS sequence or structural similarity

Genes annotated directly (2):
- bccip (BRCA2 and CDKN1A interacting protein): acts upstream of or within, ISS
- clasp1 (cytoplasmic linker associated protein 1): acts upstream of or within, ISS

Genes annotated directly: acts upstream of or within, IEA (4):
- ccdc187 (coiled-coil domain containing 187)
- cep20 (centrosomal protein 20)
- cep350 (centrosomal protein 350kDa)
- cep43 (centrosomal protein 43)

Further genes annotated to more specific terms (9):
bicd1, bicd2, bicd2l, ccdc68, cep19, nin, ninl, pcm1, tuft1

GO term: microtubule anchoring
Any process in which a microtubule is maintained in a specific location in a cell.
Identifier: GO:0034453
Parent terms: is a microtubule cytoskeleton organization
Child terms with annotated genes: microtubule anchoring at microtubule organizing center (9)
